Organism: Mus musculus
Source: Gene Ontology annotations
Aspect: biological process
Evidence codes: IBA biological aspect of ancestor; IDA direct assay; IEA electronic annotation; IGI genetic interaction; IMP mutant phenotype; ISO sequence orthology; ISS sequence or structural similarity

Genes annotated directly (10):
- Bad (BCL2-associated agonist of cell death): involved in, ISS; ISO; IEA
- Bak1 (BCL2-antagonist/killer 1): involved in, ISS; IEA; ISO
- Bcl2 (B cell leukemia/lymphoma 2): involved in, IDA PMID:9843949
- Bcl2l1 (BCL2-like 1): involved in, IEA; ISO
- Bnip3 (BCL2/adenovirus E1B interacting protein 3): involved in, ISS; IEA; ISO
- Ppif (peptidylprolyl isomerase F (cyclophilin F)): acts upstream of or within, IGI with Trp53 (occurs in fibroblast) PMID:22726440 | involved in, IMP PMID:16103352; IMP PMID:18684715; IMP PMID:31489369; ISS; 2 more
- Slc25a31 (solute carrier family 25 (mitochondrial carrier; adenine nucleotide translocator), member 31): involved in, IMP PMID:31489369; IBA; IEA
- Slc25a4 (solute carrier family 25 (mitochondrial carrier, adenine nucleotide translocator), member 4): involved in, IMP PMID:31489369; IBA; IEA
- Slc25a5 (solute carrier family 25 (mitochondrial carrier, adenine nucleotide translocator), member 5): involved in, IMP PMID:31489369; IBA; IEA
- Spg7 (SPG7, paraplegin matrix AAA peptidase subunit): involved in, ISS; ISO; IEA

Genes annotated directly: involved in, ISO (5):
Cnp, Stat3, Pmaip1, Gimap3, Gimap5

Further genes annotated to more specific terms (43):
Mpv17l, Bid, Hk2, Mul1, Hspa1a, Slc35f6, Tmem102, Tmem14a, Bax, Alkbh7, Naif1, Vdac2, Gclc, Bnip3l, Stpg1, Dynlt1b, Mtch2, Trp53, Bcl2l2, Siva1, Gsk3b, Ppm1k, Ckmt1, Acaa2, Hip1r,
Atp5if1, Fxn, Atf2, Them4, Rhot1, Bloc1s2, Lrrk2, Ier3, Bok, Camk2a, Eya2, Zfp13, Gsk3a, Bcl2l11, Rhot2, Fzd9, Slc9a1, Nol3

GO term: regulation of mitochondrial membrane permeability
Any process that modulates the frequency, rate or extent of the passage or uptake of molecules by the mitochondrial membrane.
Identifier: GO:0046902
Synonyms: regulation of transport across mitochondrial membrane
Parent terms: is a regulation of membrane permeability
Child terms with annotated genes: positive regulation of mitochondrial membrane permeability (26); negative regulation of mitochondrial membrane permeability (19); regulation of mitochondrial outer membrane permeabilization involved in apoptotic signaling pathway (22); regulation of mitochondrial membrane permeability involved in apoptotic process (20); regulation of mitochondrial membrane permeability involved in programmed necrotic cell death (3)
